Phenotype: Increased circulating insulin-like growth factor 1 concentration
Species: Homo sapiens
Database: Human Phenotype Ontology gene annotations
Description: The concentration of insulin-like growth factor 1 (IGF1) in the blood circulation is above the upper limit of normal.
Identifier: HP:0030269
Synonyms: Elevated serum IGF1; Increased serum IGF1; Increased serum insulin-like growth factor 1
Parent terms: is a Abnormal circulating insulin-like growth factor 1 concentration

Genes with this phenotype in their diseases (6):
- GPR101 (G protein-coupled receptor 101): Acromegaly (ORPHA:963, frequent); Chromosome Xq26.3 Duplication Syndrome (OMIM:300942, 27/27)
- PRKAR1A (protein kinase cAMP-dependent type I regulatory subunit alpha): Carney complex (ORPHA:1359, frequent)
- PDE11A (phosphodiesterase 11A): Carney complex (ORPHA:1359, frequent)
- MEN1 (menin 1): Pituitary gigantism (ORPHA:99725, very frequent)
- AIP (AHR interacting HSP90 co-chaperone): Pituitary gigantism (ORPHA:99725, very frequent); Acromegaly (ORPHA:963, frequent); growth hormone secreting pituitary adenoma 1 (OMIM:102200)
- IGF1R (insulin like growth factor 1 receptor): growth delay due to insulin-like growth factor I resistance (OMIM:270450)
